Set: PMC2763047__F2
Species: Homo sapiens
Database: Harmonizome dataset PFOCR Pathway Figure Associations 2023
Description: The Fibroblast Growth Factor Receptor Signaling Pathway in Non-Small Cell Lung Cancer. (Pathway Figure Optical Character Recognition, )
Study: PMC2763047
Link: https://pfocr.wikipathways.org/figures/PMC2763047__F2.html
Set type: pathway

Genes (11):
- FGF9 (fibroblast growth factor 9)
- IGF1 (insulin like growth factor 1)
- EGFR (epidermal growth factor receptor)
- HGF (hepatocyte growth factor)
- AREG (amphiregulin)
- FGFR1 (fibroblast growth factor receptor 1)
- FGFR2 (fibroblast growth factor receptor 2)
- TGFA (transforming growth factor alpha)
- IGF1R (insulin like growth factor 1 receptor)
- FGF2 (fibroblast growth factor 2)
- EREG (epiregulin)
